FANCM (Homo sapiens): relations recorded in curated interaction databases

FANCM interacts with ANP32B (IntAct/BioGRID) [PMID 24981860]; APP (BioGRID) [PMID 21244100, 21832049]; ATF1 (BioGRID) [PMID 25192599]; BLM (IntAct/BioGRID) [PMID 16116422, 20064461, 20347428, 23509288, 24699063]; BRCA1 (IntAct/BioGRID) [PMID 29656893]; BTRC (BioGRID) [PMID 19270156]; CDC45 (IntAct) [PMID 32769987]; CDKN2AIP (IntAct/BioGRID) [PMID 26496610]; CENPS (IntAct/BioGRID) [PMID 20347428, 20347429, 22510687, 23886707, 24390579, 24699063 and 2 more]; CENPX (IntAct/BioGRID) [PMID 20347428, 20347429, 22510687, 23886707, 24699063, 26625197]; CLK2 (BioGRID) [PMID 18995830]; COX5B (IntAct/BioGRID) [PMID 30021884]; CUL4B (IntAct) [PMID 23238014]; DCD (IntAct/BioGRID) [PMID 24981860]; DPYSL3 (BioGRID) [PMID 33961781]; ECT2 (BioGRID) [PMID 22990118]; EME1 (IntAct) [PMID 17289582]; EME2 (BioGRID) [PMID 17289582]; EPN2 (IntAct/BioGRID) [PMID 32296183]; ETAA1 (BioGRID) [PMID 27723720]; FAAP100 (IntAct/BioGRID/HPRD) [PMID 16116422, 17396147, 18285517, 20347428, 22343915, 26625197]; FAAP20 (BioGRID) [PMID 22343915, 22705371, 26625197]; FAAP24 (IntAct/DIP/BioGRID/HPRD) [PMID 17289582, 18285517, 18995830, 20064461, 20347428, 20347429 and 6 more]; FANCA (IntAct/BioGRID/HPRD) [PMID 16116422, 16720839, 17289582, 17396147, 18285517, 20064461 and 6 more]; FANCB (IntAct/BioGRID/HPRD) [PMID 16116422, 17289582, 17396147, 20347428].
FANCM interacts with FANCC (IntAct/BioGRID) [PMID 16116422, 17289582, 20347428, 24699063]; FANCD2 (BioGRID) [PMID 31180492]; FANCE (IntAct/BioGRID) [PMID 16116422, 16116434, 17289582, 18285517, 20064461, 20347428 and 2 more]; FANCF (IntAct/BioGRID) [PMID 16116422, 17289582, 20064461, 20347428, 24699063, 24910428]; FANCG (IntAct/BioGRID) [PMID 16116422, 17289582, 20347428, 20347429, 22343915]; FANCI (BioGRID) [PMID 26625197]; FANCL (IntAct/BioGRID/HPRD) [PMID 16116422, 16720839, 17289582, 17396147, 18174376, 18285517 and 5 more]; FBXW11 (BioGRID) [PMID 19270156, 22017875]; FHIP1B (IntAct) [PMID 34882091]; FOXF1 (BioGRID) [PMID 26625197]; FUS (BioGRID) [PMID 25192599]; GRHL1 (IntAct) [PMID 35013237]; H4C1 (BioGRID) [PMID 30804502]; H4C11 (BioGRID) [PMID 30804502]; H4C12 (BioGRID) [PMID 30804502]; H4C13 (BioGRID) [PMID 30804502]; H4C14 (BioGRID) [PMID 30804502]; H4C15 (BioGRID) [PMID 30804502]; H4C16 (BioGRID) [PMID 30804502]; H4C2 (BioGRID) [PMID 30804502]; H4C3 (BioGRID) [PMID 30804502]; H4C4 (BioGRID) [PMID 30804502]; H4C5 (BioGRID) [PMID 30804502]; H4C6 (BioGRID) [PMID 30804502]; H4C8 (BioGRID) [PMID 30804502].
FANCM interacts with H4C9 (BioGRID) [PMID 30804502]; INO80 (BioGRID) [PMID 30606611]; KIFC3 (IntAct/BioGRID) [PMID 26496610]; KIZ (BioGRID) [PMID 33961781]; LRRK2 (IntAct/BioGRID) [PMID 29513927]; MAD2L1 (BioGRID) [PMID 33961781]; MCM10 (IntAct) [PMID 32769987]; MCM2 (IntAct) [PMID 32769987]; MCM8 (IntAct) [PMID 32769987]; MOCS2 (IntAct/BioGRID) [PMID 28514442, 33961781]; MOV10 (BioGRID) [PMID 22658674]; MYC (IntAct) [PMID 21150319]; PCIF1 (IntAct/BioGRID) [PMID 26496610]; PCLAF (IntAct/BioGRID) [PMID 28514442, 33961781]; PCNA (IntAct/BioGRID) [PMID 26825464, 28514442, 33961781]; PLEC (IntAct/BioGRID) [PMID 30021884]; PPM1B (BioGRID) [PMID 37506885]; PRDM1 (BioGRID) [PMID 33961781]; PRSS1 (IntAct/BioGRID) [PMID 24981860]; RAD51 (IntAct) [PMID 32769987]; RMI1 (IntAct/BioGRID) [PMID 17289582, 20064461, 20347428, 22392978]; RMI2 (BioGRID) [PMID 20064461, 22392978]; RPA1 (BioGRID) [PMID 20347428]; RPA2 (BioGRID) [PMID 20347428]; SMC5 (IntAct) [PMID 36373674].
FANCM interacts with SORT1 (IntAct/BioGRID) [PMID 26496610]; SPIDR (IntAct/BioGRID) [PMID 23509288]; TELO2 (BioGRID) [PMID 18995830, 20064461]; TNRC6A (IntAct/BioGRID) [PMID 26496610]; TOP3A (BioGRID) [PMID 16116422, 20064461, 24699063]; TRIM27 (IntAct/BioGRID) [PMID 25416956]; TUBA1B (IntAct/BioGRID) [PMID 24981860]; UBE2I (BioGRID) [PMID 15561718]; VIRMA (BioGRID) [PMID 29507755].
FANCM is in a complex with CENPS (IntAct) [PMID 14681455, 20347429, 24773018]; CENPX (IntAct) [PMID 14681455, 20347429, 24773018]; FAAP100 (CORUM) [PMID 15502827, 17396147]; FAAP24 (IntAct/CORUM) [PMID 14681455, 17396147, 20347429, 24773018]; FANCA (CORUM) [PMID 15502827, 16116422, 16116434, 17396147]; FANCB (CORUM) [PMID 15502827, 16116422, 16116434, 17396147]; FANCC (CORUM) [PMID 15502827, 16116422, 16116434, 17396147]; FANCE (CORUM) [PMID 15502827, 16116422, 16116434, 17396147]; FANCF (CORUM) [PMID 15502827, 16116422, 16116434, 17396147]; FANCG (CORUM) [PMID 15502827, 16116422, 16116434, 17396147]; FANCL (CORUM) [PMID 15502827, 16116422, 17396147].